# inositol oxygenase activity

Organism: Caenorhabditis elegans
Source: Gene Ontology annotations
Aspect: molecular function
Evidence codes: IBA biological aspect of ancestor; IEA electronic annotation

Catalysis of the reaction: myo-inositol + O2 = D-glucuronate + H2O + H+.

Genes annotated directly (1):
- C54E4.5 (Inositol oxygenase): enables, IEA; IBA

Identifier: GO:0050113
Synonyms: myo-inositol oxygenase activity
Parent terms: is a monooxygenase activity; is a oxidoreductase activity, acting on single donors with incorporation of molecular oxygen
